Organism: Rattus norvegicus
Source: miEAA, GO Annotations indirect mature

microRNAs (5):
- rno-miR-144-3p
- rno-miR-181c-5p
- rno-miR-199a-5p
- rno-miR-27a-3p
- rno-miR-344b-1-3p

microRNA set: nitric oxide biosynthetic process (GO:0006809)
